Organism: Mus musculus
Source: miEAA, NPInter mature

microRNAs (12):
mmu-miR-135a-5p, mmu-miR-6369, mmu-miR-328-3p, mmu-miR-6410, mmu-miR-329-3p, mmu-miR-6413, mmu-miR-6361, mmu-miR-5124b, mmu-miR-135b-5p, mmu-miR-6395, mmu-miR-362-5p, mmu-miR-24-3p

microRNA set: Fendrr
